Organism: Homo sapiens
Source: miEAA, miRPathDB GO Biological process mature

microRNAs (1):
hsa-miR-128-3p

microRNA set: complement activation lectin pathway
